Compounds and their targets, Probes & Drugs
Organism: Homo sapiens

PD091601: HTR1A (biochemical pActivity 9.06)
PD133188: HTR1A (biochemical pActivity 9.25; cellular pActivity 5.61)
PD091581: HTR1A (biochemical pActivity 9.26)
Aryl piperazine derivative 15: HTR1A (biochemical pActivity 9.3); SLC6A4 (biochemical pActivity 9.64)
PD092299: HTR1A (biochemical pActivity 9.35)
PD063414: HTR1A (biochemical pActivity 9.42); DRD2 (cellular pActivity 5.97); DRD3 (cellular pActivity 6.9)
PD091597: HTR1A (biochemical pActivity 9.57)
[8]-Shogaol: HTR1A (cellular pActivity 4.88)
RHYNCHOPHYLLINE: HTR1A (cellular pActivity 4.99)
[10]-Shogaol: HTR1A (cellular pActivity 5.23)
ISORHYNCHOPHYLLINE: HTR1A (cellular pActivity 5.7)
PD180877: HTR1A (cellular pActivity 6.09)
PD217549: HTR1A (cellular pActivity 6.15)
PD090911: HTR1A (cellular pActivity 6.43); SLC6A4 (biochemical pActivity 7.54; cellular pActivity 6.66)
PD090689: HTR1A (cellular pActivity 6.49); HTR7 (cellular pActivity 8.29); DRD2 (cellular pActivity 7.68)
PD090907: HTR1A (cellular pActivity 6.65); SLC6A4 (biochemical pActivity 8.32; cellular pActivity 7.81)
PD090681: HTR1A (cellular pActivity 6.86); HTR7 (cellular pActivity 6.67); DRD2 (cellular pActivity 8.04)
PD090781: HTR1A (cellular pActivity 7.16); SLC6A4 (biochemical pActivity 8.2; cellular pActivity 6.9)
PD090909: HTR1A (cellular pActivity 7.21); SLC6A4 (biochemical pActivity 8.52; cellular pActivity 7.6)
PD090703: HTR1A (cellular pActivity 7.24); DRD2 (cellular pActivity 8.11); HTR7 (cellular pActivity 7.12)
PD090695: HTR1A (cellular pActivity 7.28); DRD2 (cellular pActivity 7.7); HTR7 (cellular pActivity 8.07)
PD090899: HTR1A (cellular pActivity 7.37)
PD178849: HTR1A (cellular pActivity 8.29)
SRA-444: HTR1A (cellular pActivity 8.37)
FPT: HTR1A (cellular pActivity 8.4); HTR7 (cellular pActivity 8.28)
U-93385: HTR1A (cellular pActivity 8.54)
ADATANSERIN: HTR1A (cellular pActivity 8.68); HTR2C (cellular pActivity 5.9); HTR2A (cellular pActivity 7.47)
REVOSPIRONE: HTR1A (cellular pActivity 8.7)
REPINOTAN: HTR1A (cellular pActivity 8.82)
BIFEPRUNOX: HTR1A (modulator, partial agonist; biochemical pActivity 8.03; cellular pActivity 6.49; drug target); DRD2 (modulator; biochemical pActivity 8.66; cellular pActivity 9.22); HTR2A (biochemical pActivity 5.48)
FLUPAROXAN: HTR1A (partial agonist; biochemical pActivity 6.8); ADRA2C (modulator)
CP-122288: HTR1B (agonist; biochemical pActivity 7.6; cellular pActivity 7.84); HTR1D (agonist; biochemical pActivity 7.7; cellular pActivity 8.14)
PD051339: HTR1B (agonist; biochemical pActivity 8.7); HTR1D (agonist; biochemical pActivity 9.2); HTR1A (agonist; biochemical pActivity 8.6)
NAS-181 free base: HTR1B (antagonist; biochemical pActivity 7.33)
GR 125743: HTR1B (antagonist; biochemical pActivity 8.9); HTR1D (antagonist; biochemical pActivity 8.6); HTR1A (antagonist; biochemical pActivity 7.3)
ELZASONAN: HTR1B (antagonist; drug target)
TRELANSERIN: HTR1B (antagonist; drug target); HTR2A (modulator)
AZ 10397767: HTR1B (biochemical pActivity 5.08); CX3CR1 (cellular pActivity 6.51); CXCR2 (biochemical pActivity 8.32; cellular pActivity 8.85)
PD129512: HTR1B (biochemical pActivity 5.35); HTR1D (biochemical pActivity 7.48)
PD216812: HTR1B (biochemical pActivity 5.46); HTR1A (biochemical pActivity 5.48)
